1,4-Dimethoxyanthracene
Homo sapiens, DSigDB

Evidence: PubChem bioassay activity

Targets (11):
- NFE2L2 (NFE2 like bZIP transcription factor 2)
- PLK1 (polo like kinase 1): Potency 2.6679 uM
- ABHD5 (abhydrolase domain containing 5, lysophosphatidic acid acyltransferase)
- KCNK3 (potassium two pore domain channel subfamily K member 3)
- TSG101 (tumor susceptibility 101): Potency 32.609 uM
- PLIN5 (perilipin 5)
- KEAP1 (kelch like ECH associated protein 1)
- TDP1 (tyrosyl-DNA phosphodiesterase 1): Potency 0.7308 uM; Potency 0.92 uM
- FEN1 (flap structure-specific endonuclease 1): Potency 19.9526 uM
- ATXN2 (ataxin 2): Potency 17.7828 uM
- PRMT1 (protein arginine methyltransferase 1)
